GNF-PF-4464
Homo sapiens, DGIdb

Targets (7):
- NFE2L2 (NFE2 like bZIP transcription factor 2): DTC
- APOBEC3F (apolipoprotein B mRNA editing enzyme catalytic subunit 3F): DTC
- GFER (growth factor, augmenter of liver regeneration): DTC
- APOBEC3G (apolipoprotein B mRNA editing enzyme catalytic subunit 3G): DTC
- APOBEC3A (apolipoprotein B mRNA editing enzyme catalytic subunit 3A): DTC
- GMNN (geminin DNA replication inhibitor): DTC
- EHMT2 (euchromatic histone lysine methyltransferase 2): DTC
